relaxation of muscle
Homo sapiens, miEAA, miRPathDB GO Biological process mature

microRNAs (3):
- hsa-miR-199a-5p
- hsa-miR-206
- hsa-miR-944
